Organism: Homo sapiens
Source: Harmonizome dataset ENCODE Transcription Factor Binding Site Profiles (part 1 of 3)
Set type: transcription factor binding site profile
Association: gene-transcription factor binding site profile associations by binding of transcription factor near transcription start site of gene in cell line
Measurement: transcription factor DNA-binding by ChIP-seq

Genes (7580):
CEP89, TMEM117, SLC27A4, HRAS, MAPK6, MED1, FAF1, DHX33, ERI1, LRRC14, SNORA16A, ANKRD13A, NIBAN2, PIGY, PAAF1, THOC5, ST6GALNAC2, NUDT16L2P, SMC3, MRPL20, SAYSD1, PARP3, ARRB1, RNF217-AS1, FCHO1,
ZFAT, LOC100499489, CCT8, ITPKC, POLD4, NAA80, TSHZ1, GBA2, JOSD1, H4C3, SNX25, CTC1, CCNE2, EED, TRAM2, CCT6A, KHDC1L, SCAMP1, LSM11, SNHG20, RPS15A, DXO, BORA, NIN, CHMP4B,
PRKRIP1, MIR135B, MDGA1, SRSF2, MIS18BP1, BTG1, DMAC2L, ABCC2, STUM, PCDHAC2, PSMC3, PHF13, CERT1, TGIF2-RAB5IF, CEP63, LHPP, MTM1, H4C4, IFIT5, TRIM2, BPIFA4P, AGAP3, PLGRKT, TNS2, CCDC110,
ING2, TNPO3, DOC2B, ZNF202, SUMO2, KMT2D, CD63, LOC100129361, MBLAC2, GCLC, JPT2, RFESD, FANCM, PRH1-PRR4, BORCS7, MON1A, LOC647323, CNOT6, SNORD58B, PLAU, PPP1R13L, HEATR1, HNRNPA1, FUNDC2, GNB1,
MTERF1, VAMP2, RPL36A-HNRNPH2, KLHL8, TTC21B, MTX2, PPP4R3B, TLCD4-RWDD3, RUFY2, VMA22, ZNF503, NONO, MIR4522, ABCA15P, CLPSL2, UTP14A, RBM4B, TMPRSS4, UBFD1, RBM4, FAM20C, MAMLD1, EIF2S3, SPAG5, CDK12,
ZBTB47, PHOSPHO2-KLHL23, ACBD4, TARBP1, ZNF546, METTL4, SERTAD3, ACACA, CYP1B1, SRD5A1, SLC25A36, PRCC, RRBP1, KIF18A, HACD1, GLDC, LOC100505782, GABPA, EIF2B4, C9orf43, UBQLN4, AHCYL2, SLC25A11, PITPNC1, ACE,
IRAK4, SLC35B2, NSL1, COX16, LOH12CR2, NAT10, C19orf48P, ZNF215, C1orf159, ZNF678, FEM1C, HPS6, IRF1, DOCK4, PEDS1-UBE2V1, COMMD6, ORC1, RTCA, TCERG1, PLEKHH3, SSR2, HNRNPU, CRIPT, SLC25A32, ERP44,
TBXA2R, ACOT9, GPR3, TMEM106B, SERTAD1, NPC1, ZNF862, FGFR1, CABLES1, HROB, SNORD15A, ACP6, FGFR2, SPRY1, ATG5, CETN3, AGO2, DNM1L, NUP160, SSU72, BICD1, NSUN4, NUP62, SH2D4A, TRIM68,
NRBF2, TCEANC, LTK, SNX17, FJX1, GCSH, DDX39B, ZNF516, PROCA1, JADE1, KLHL33, RPS11, MXD3, BAK1, ENDOV, ARL8B, LZTS2, FHOD1, DIAPH3, H3C4, MED23, COX6C, FGFBP3, MAML1, RCN1,
MAP2K3, ECE2, MPHOSPH6, FBXL9P, SCAMP3, PEX1, RPL17, UBAP2L, DNTTIP2, ILKAP, CYP20A1, C5orf15, RWDD1, STRAP, PTCD2, DPP4, HNRNPK, OXR1, SEPHS2, RPS19, SCARNA16, CNOT11, RTN4RL2, TTYH3, COCH,
SLC25A16, MANEAL, OS9, PHF14, NCKAP5L, CHMP4A, SPSB3, STX6, ATP7A, PNN, SLC35E3, C4orf33, RANBP1, ANKRD24, EEF1A1, ENAH, MSTO1, UPF1, NADK2, ARID1B, PSPC1, RHOBTB3, THUMPD3, KLHDC3, CCDC61,
MIR4453HG, SKAP2, PAK1, DCTN2, TINF2, H1-0, YME1L1, PCBD2, DCP1B, RPL10A, WASHC5, CRTAP, ZNF771, PUM1, CAP1, FBXL17, HMBOX1, ABCA4, MRPL53, XYLB, ALDH18A1, IFNAR1, FHIP1B, TTLL1, MST1P2,
FTSJ1, HNRNPD, MACO1, MICU2, USP9X, IL17RA, UQCC1, HADHB, PSAT1, MGST2, CNKSR3, ZNF25, INTS1, MRPL55, COA4, HDAC7, TCP11L2, ODC1, DHDH, LINC01547, AK3, METTL26, SNHG29, AATF, ANKMY2,
KPNA5, ELOVL3, PPP1CB, CSDE1, SNRPD1, PDK1, GTF2F2, TIGD2, LIN9, PLPP3, ADGRV1, MLLT6, MRPL54, YDJC, WASF1, IMMT, RMND1, SLC12A5, DLX3, RNF19A, POLR3B, WDCP, MTMR6, H4C5, C1orf174,
FAS, STX16, TSG101, ZBTB11, CTIF, NPAT, KLHL20, C11orf68, PAIP2B, IRAK1BP1, CALR3, XPO7, FZD1, CGB1, SPATA17, ABCB10, LINC00467, ARMH3, TPGS1, CD58, COX15, NFIL3, TBC1D19, NF2, HSPBAP1,
LOC646626, MSI2, GNRHR2, CC2D1A, E4F1, MIR4482, USO1, EPHX4, FBXO41, BANF1, CSNK1G1, ANKIB1, PITX1, SLC25A35, ZNF271P, LRIG3, TMEM200B, MED13, PDAP1, RNF168, ANKS1A, ARFGAP3, NUP88, CYB561A3, BAX,
CSNK1G3, HASPIN, ARID3B, RIOK3, MAZ, LRRC40, LEMD3, NRF1, PPP1R37, SFXN5, TUBB6, NECTIN3-AS1, USP45, SPSB2, ECE1, DISC1, DTNBP1, TEDC1, NDUFB2, SNORD49A, PLEKHH1, MIR1226, MPST, RPS6KB2, CEP350,
MIA2, CPAP, VAPA, JADE2, RND2, TXNDC16, RAB1A, GMPPB, CENPN, STRN3, CYB561, CYP4V2, F3, FAM89A, LAMB1, CYSTM1, NR1H2, JMJD8, TLE1, MPC1, TOB2, SOX9, MIR3977, THSD1P1, TSLIG3C,
RPRD2, CCDC148, SLC35E2A, CHMP1B, FAM114A2, LEMD2, CEP97, SPEF2, PPP1R3B, RPSAP52, ANKRD13D, KIAA0586, PEX10, KIAA1143, SUV39H2, SERAC1, PMS1, OTUB1, PCM1, MRPL18, LGR4, HCN2, RANBP6, KBTBD3, ATAD3A,
BMS1P4, CFAP206, KLF15, AP5M1, IFRD1, MAD2L1BP, FAM201A, PDE8A, SENP5, FOSL1, PEX2, NT5DC2, SLC35B1, CCNC, STK35, ATF1, GEMIN5, RHOT1, RAP2A, POLR1B, TNKS, CEP41, KMT5C, ZNF561, POLR3F,
ANKRD40, TRIM65, CCDC77, APBB2, SLC35E4, PKNOX1, ZBTB21, TIMCC, G6PC3, SLC35E1, TMEM267, SOX8, ADO, REEP4, SDCCAG8, FAM171B, RFXANK, CIMIP6, KRT19, MORN4, RDX, RPSA, TAOK1, C6orf89, MIR3917,
RNF216P1, MUC1, GBX2, RAN, CFAP119, PDE7A, SNX6, RALY, ARPC4, MAEA, UCHL5, NOC4L, RIF1, XK, TBK1, HDDC2, NIPSNAP3A, XBP1, NDUFC2-KCTD14, MAST2, SND1, PER2, NABP2, XRCC6, LOC100288911,
TOP3B, LOC100505549, DPH6, CDK2AP1, KIF26B, MTRR, RIOK1, ARHGEF39, HNRNPA1P10, ACSF2, KMT2C, SNAPC3, ZNF768, ARL5B, DHX9, TMEM181, ZNF281, GNG5, COTL1, TMSB4X, MIR4426, SEPTIN7P2, REV1, NFE2L2, NR1H3,
TKFC, UFD1, MIEF2, ANKRD37, PARD6B, MSL3, PACSIN3, PET117, TOR2A, COX5A, METTL25, FZD4, PRRT4, MGC16275, ATRN, HLCS, SLMAP, DDX46, KHDC4, TRAF6, GIT2, VKORC1, PC, RASA2, SENP3-EIF4A1,
BCAP29, BCAR1, ARID4A, IZUMO4, PRR12, VPS72, ZNF695, NKIRAS1, GOLGA2, MBD1, CELSR3, FLYWCH2, IFT140, JAG1, ARMCX5, P3H4, BLCAP, PPP1R12B, PGM1, FEM1A, RNASE4, GTPBP10, PHYH, KBTBD7, PIK3R2,
MIR4665, AHNAK, RNPS1, ERCC6L2, MTUS1, ZNF670-ZNF695, SEMA4C, TMEM198B, RCOR2, RASSF5, SNORD61, PPID, ITPK1, NUCLEOLIN, EPB41L5, NOL8, PGBD4, LYN, ARL6IP1, KLRC4-KLRK1, TTC23, MIR4651, EFCAB14, KTN1, REEP6,
HSPA14, MIR760, PPP2R2A, ZNF318, CTDSPL, FNTB, FBXW4, NIPBL, PPA1, CLN8, EPRS1, AP3S1, SPINDOC, LAMTOR2, OXLD1, PSMA5, LRRC1, COA7, B3GNT3, PPP1R15B, MIR639, STAT1, PRDM10, BMPR1A, METTL13,
CDC42EP2, P3H3, GTF3C4, PTDSS2, RPS12, CELF1, BORCS7-ASMT, LMX1B, ZC3H4, TMX4, IFT172, AP1AR, GOLM2, SLC27A3, AGBL5, RRS1, EGR1, DMXL1, ICA1, REV3L, POU2F2, EIF2B5, CLTC, BAG3, GNAI1,
NAGPA, TACC3, RPS24, GABPB2, H2BC17, AZI2, HSPA13, GXYLT1, PNPO, ESD, HNRNPH3, CENPV, FAM177A1, DNAJC7, DESI1, ANTXR2, HDAC1, SPACA5, TMEM160, ERF, ZNF138, POGLUT3, RAB11FIP3, ZNF775, UBXN1,
SNX1, MKS1, MMP17, ORC2, MIR663A, MTMR9LP, BTRC, ELAVL3, SEC16A, PHACTR4, ZNF37A, PSMB6, PDIA4, SPIN1, SUCO, SMC1A, ZNF598, TNRC6B, CSRP1, FAM78B, CNKSR1, HDLBP, PPM1B, TCEA1, SMAD3,
NR1D2, TBX18, HMGN3, NDUFAF6, ITSN2, SAP30BP, GNAL, DMTF1, GAPDH, UTP18, NSD2, SNORA64, GRB10, RAVER2, EVA1C, LENG1, RDH14, BACE1, IER5, SLC25A10, COQ6, CEP192, ZSCAN25, GPATCH4, PHF20L1,
FOXH1, WDR37, COL18A1, WRAP73, NUDT8, RPL35, INO80C, POFUT4, TMCO4, BUB1B, LAMB2, PTGES3, THBS1, SMIM29, EIF1, FBXO42, IGBP1, ZZEF1, ESRP2, LTO1, ZBTB40, ZNF70, CCNJL, NAA10, C11orf71,
MND1, MBLAC1, DIO3, CDH3, ZNF335, ACTN4, ADGRA3, JKAMP, CDK11A, ZNF251, MIR23AHG, SNRNP70, IPO11, ARHGEF37, SERINC1, COPA, B4GALT6, CUL5, SEC13, SNORD60, FAM110C, TUBA1C, AGPAT1, DEPDC7, RNF31,
GET4, ARPC1A, MIR4678, TYMS, PPP5C, DDX49, SOS2, MIR661, AUNIP, CDK5RAP3, LRRC26, AP1G1, ABCB8, NOA1, CSNK2A1, EOMES, SNRK, METAP1D, ATP8B3, ST7L, JUN, SCO2, BRWD1, LOC652276, NUF2,
SNX9, FUT1, S100PBP, INPPL1, CLGN, FBXO5, RBM5, EML6, VANGL1, ADAT2, TNFRSF12A, SEC22C, TATDN3, PRKRA, CKAP5, TBC1D13, SAMD5, LMNB1, DUSP7, ID2, RCAN3, PSMG3, PTPRS, ESRRA, ELP2,
PPP1R12A, NOL11, USP53, POLR3G, TBC1D31, KCTD5, FMNL2, PIK3CA, LOC283731, NRSN2, ZNF581, CDK10, DEK, ZNF212, BAZ1B, TRIM25, SYT1, CCSER2, PURB, METTL17, MRFAP1L1, TTC41P, EDEM1, LMBR1, TIPARP-AS1,
DDX17, TFEB, TRIQK, KLC2, LIMS1, RAP2C, SMURF2, SLC16A5, NPM1, KMT5B, MBD5, B4GALT7, ZNF446, FZD2, FOXO1, TXNDC9, TOP2B, NOS1AP, EEF1G, NRDC, FBXO31, QRSL1, TMEM52, ZNF547, ZNF165,
GOT1, SLC35C1, TEX264, KCNH1, PGLS, SS18, RNF145, TYSND1, TMEM223, RBM33, DBP, SC5D, MNX1, KANK1, KIAA0753, CPEB2, MRPS18C, UBE2D3, USP42, CAPN7, FHIP2A, CASP2, PPA2, CTU2, CMBL,
CDKN2B, HEXIM1, GGPS1, ID1, ELL, INO80D, SNORD12B, CYB5D2, CHSY1, TBX6, ZDHHC13, FANCI, DNMT1, SLC25A40, BORCS8-MEF2B, COMTD1, PSTK, SPCS3, RNF103, KLF10, MIR4741, VPS50, PRKAA2, PLEKHG2, NUDT9,
NHEG1, CFDP1, UBL5, RP1L1, TBPL1, AARSD1, SHLD2, DCTPP1, NUP214, CLINT1, IDH3G, SLC25A22, LPIN2, RMP64, ZIC5, FAM199X, NUP54, KLF5, GSE1, MYH7B, XKRX, SNRNP200, GNA12, LIPT2, MBOAT7,
KCNK1, CCDC50, NOL9, FANCA, KATNB1, CSE1L, SDHAF3, POLR2B, SHC1, ATF5, ERP29, PTOV1, ZNF438, NMU, BHLHE40, SCYL3, PCNX2, PCNT, URB1-DT, SERTAD2, GPD1L, SLC30A6, JMJD6, ARF6, RAB26,
NGRN, MIR2277, PRDX5, PRMT3, METTL1, TNS3, TGFBR2, GLIPR1L2, SERPINE2, CSPP1, ZC3H6, MSX2, MIR3185, FTL, C1QBP, TMED5, WDR27, XPOT, EMG1, CMSS1, UBXN2A, MDK, TP53BP2, IKBIP, LOC100287944,
SNORD25, TXNL4B, TUBB2A, ADCK1, NFXL1, GNAQ, GUSB, FASN, RNF166, NEK9, GSK3B, MORF4L1, ARHGEF26-AS1, NT5DC1, POGK, ZMYM5, STK11IP, SHANK1, VCL, ITPR1, COQ8B, TPST1, NEK8, GRAMD1A, ASB5,
ZHX1, LYRM7, TRMO, SLC50A1, TMEM14C, RDH10, XPNPEP1, SASS6, STX5, UBE2Q2, COX19, H2AX, ATP23, FDX1, CPE, ABHD18, CCNL2, CHRAC1, STAT6, ZBTB7A, ABLIM3, FAM20B, GSTZ1, MRTO4, SDHAP1,
KATNBL1, EGLN2, SCARB2, S100A10, PSMG1, RND3, BCL2L15, PEX12, ARSB, RPL5, VPS28, LPIN3, FGF3, MED22, HOXA7, PDS5B, TNFRSF18, IL1RAP, FKBP10, ERI2, YY1, ZNF337, MFF, CANX, RAB5B,
HOXB9, TSEN34, GADD45A, MIR4785, RPS25, KCTD15, SMIM19, DNAJC19, HNRNPA0, NSUN2, ZNF497, PRKCSH, PSMD8, SACK1D, C11orf52, WWP1, LRRC8D, MTF2, ATR, EDA2R, ABLIM2, CRACR2A, PTCD3, RAB12, C18orf32,
C10orf88, TK2, SACK1G, PYGB, TWSG1, TMEM11, HEXIM2, CHORDC1, DAG1, PLXNA3, MCOLN1, UGT8, STC2, GSTO2, SMAD1, MIR212, ISL1, PEX13, ATG3, ST20-AS1, FRAT1, KBTBD4, ELMOD2, NLE1, EEF1B2,
MTR, MIER1, UBE2N, MXD4, KYAT3, MIR4521, PIGG, CUL4A, THRAP3, SLC25A29, OSGIN1, ABHD6, SRSF4, SAMD4A, CLN5, MYH16, ZNF584, SKP2, YTHDF2, SYT7, C2CD5, ACADSB, DCAF11, PANK1, EPHX1,
ITGB1BP1, C19orf44, ZNF687, SLC1A3, RGS9, RPL7, SCRN1, NRP2, POLR1G, TTC7A, ABCA7, USP12, PRIM1, PNISR, CEP152, NDUFAF4, QDPR, PLEKHA7, RHBDF2, INTS13, RAB6A, CAT, SNX3, ACBD5, URB1,
NDUFB9, SLC35A3, HEXD, ZNF823, TUFM, PIGU, LSM4, NUDT15, OSBPL1A, CTSL, PRKCE, CFAP418, POLR2C, HP1BP3, CHMP1A, CDK13, PALS1, IFFO1, SELENOF, ESYT1, DAPK3, PHIP, SSB, POP4, SLC16A6,
DPM1, GLB1, KCTD16, BAZ1A, TMX3, PTPN6, CYP2R1, MED29, CLUH, KLHL24, CNDP2, SMG7, CASP6, SUSD6, DVL1, SLC3A2, EME2, OCEL1, CD47, ZSWIM5, CAAP1, GRIPAP1, DSC2, GLRX2, DELE1,
CCDC71L, RBPJ, SNORA48, PPOX, LGALS1, FAS-AS1, MSRA, MIR100HG, EIF3H, GPR153, RTKN, DENND5B, ENTPD7, PTBP3, AP3B1, RNASEK-C17orf49, ACAD10, RTN4IP1, DGKH, MKRN2, PATJ, SUB1, SNORD58A, SIRT4, FEM1B,
CORO2A, PRMT2IP, SEC24A, NEFH, KIF27, DPY19L4, HAPLN1, RABIF, CCNT2, ITFG1, TMED7, H2AC17, FAM43A, BCLAF1, SELENOK, DRG1, PIP5K1A, SOS1, NEBL, ERGIC2, NOP14, PDCD4, CAB39L, TNFRSF21, KHDRBS3,
VGF, GAN, AP2S1, TIMM44, MYORG, DTD1, NEK4, ARIH2, NAB2, NFATC4, BBS2, CXCL8, FARS2, SNAP29, SINHCAF, LIMCH1, HSPA12A, PBDC1, NTHL1, TTC19, CRKL, PDLIM3, TACO1, TUBE1, CTTN,
PDK2, DUSP8, TRMT13, ACAD11, PINX1, SRSF5, SULT6B1, LINC00339, TEX261, LETMD1, CHD2, CREBL2, SLC26A4, TMEM208, PAN3, ATP6V0D1, HECW2, DTWD1, METTL8, MBNL1, MACIR, ZSCAN22, SQOR, TENT2, CRY2,
SNORA9, VGLL3, YARS2, MTX3, SBK1, LETM1, STRA8, AFF4, SCT, WDR70, BICDL1, TMEM150A, PRPSAP1, PEF1, P2RY11, MIR1281, WDR6, LOC100499484, BUD31, PEMT, KREMEN1, ZNF81, SLC35E2B, ANAPC11, ZBTB7B,
FGD6, CENPA, RAB23, LOC100288846, HOXC10, MYC, CALM2, LRCH3, LATS2, PGAP2, EID2, VPS36, ADAT1, TXNDC12, SAP30, GRB7, VAMP4, TRRAP, PIGC, TTI1, COIL, LOC648987, SLC9A1, ACVR1, KDM5C,
ERN1, COPB2, DGAT2, RAF1, IL15RA, TMPRSS9, SLC38A2, RANBP2, PCNA-AS1, EXD3, PBX3, CAPN1, MIR636, ALMS1, IDH1, MYO1F, YPEL1, CRLS1, TARS1, ZNF175, C1orf122, BORCS6, TRMT61B, TERF1, COBL,
TNS4, HNRNPL, LOC143666, PFN1, NUP37, UTP11, SCAF8, NEU1, KLHL18, PPP4R1, RLF, FIZ1, FRAS1, RNF170, POLR3C, KBTBD2, EMC7, LOC100506746, HYAL3, NTSR1, NUP205, GRPEL1, CCS, CTDSPL2, TBC1D32,
PPIC, NT5DC3, MIR4519, LYPD3, INTS10, TNFRSF10B, KCNQ1OT1, CBFB, CSNK1E, ZNF778, ZNF341, MIR2110, HPGD, NUCB1, NXF1, COL14A1, FCHSD2, ENGASE, FHIP1A, LOC100294362, WEE1, FBXO7, UBN1, KIF9, NDUFC2,
MIR3960, CSTF3, MIR4740, SESTD1, PSD3, KPNB1, SIGMAR1, VTA1, LOC100131655, ATXN7L2, ANKRD39, PTK2, AKAP12, ARIH2OS, PLAG1, SYNCRIP, SNX14, MAPK11, RNF24, PHLDA2, PLEKHA1, MYO1B, SREK1, MRPL57, RASL11A,
SEMA3C, C8orf44-SGK3, FUZ, POLD1, SLC30A7, UGGT2, MAN1A1, XRCC4, DDA1, RICTOR, CDC42SE1, WDR1, ZC3HC1, RAD17, RPS5, WDFY2, LOC220729, SFR1, CHST3, DDX3X, ANKRD52, PRR19, ZNRF3, SLC22A23, TERF2,
PABIR1, BOD1, YWHAH, MCL1, ULK2, EPG5, TMF1, CTSA, MEA1, ATPSCKMT, SLC39A14, ANAPC16, SNORA17B, ANO4, ING5, SLC12A9, NR1D1, TAF1B, BCL2L13, STMN1, NSMCE4A, FST, VDAC3, SAMD13, AKAP1,
OGA, REEP5, TNFRSF10A-DT, HILPDA, CDV3, DESI2, RETSAT, DDX55, SSH2, B3GALNT2, DDX59, KDM6B, ABCA17P, EPB41, ZCCHC14, TMEM237, RNASEH1, CDK7, SAA3P, IFI6, ERH, LOC100287042, CACUL1, DNAJC14, KIAA1958,
HEMK1, EIF5, FAAH, SRRM3, DAPL1, MLLT3, ECPAS, STAT3, MTSS2, FASTK, PPP6C, MTTP, APPBP2, MIR4653, OGT, MRPL51, MTMR11, SNAR-G1, TBC1D2, NBL1, KAT7, RAET1E, DUSP6, JDP2, COX4I1,
KPTN, ESAM, UAP1L1, UTP3, SLC35D1, PHLDA3, LAT2, PRKACA, VCPKMT, CCDC137, ETFDH, TRA2B, NUDT4B, BMF, ETV2, HOXA4, PCSK9, CYP26A1, TOMM40L, CST3, FZD5, RSRC2, HSCB, PIGW, COQ8A,
TP53I13, FLVCR1, KIFC3, DSC3, MFSD6, BLOC1S6, CCDC47, CSHL1, OARD1, PEX11B, SEPTIN9, KRTAP21-3, MED8, DUSP16, ZNF195, CCDC112, ZCCHC4, MCAM, GFER, FGFR4, SCMH1, CLCF1, MAP1LC3B, PDIK1L, RIC8A,
EXTL3, ZNF639, QARS, RBMS1, TMEM37, FBXL13, PFAS, SECTM1, MKKS, CXXC4, C19orf73, GTF2A1, IKBKB, CDK2AP2, ATG4B, STARD7, HOXA1, FAM76A, PAXBP1, E2F5, ANKRD17, HSPH1, PAFAH2, TMEM39A, ATP6V0E2,
KLLN, H2BC15, TSSC4, SPCS2, ABRACL, PTGES2, LOC286190, RNU11, NQO1, TENT5A, DEPDC1B, SFSWAP, B4GALT1, CEBPB, LYST, STARD3NL, CARINH, ZNF107, EIF4H, IFIH1, BBS9, MIR3913-1, POLG, HAUS5, MEX3D,
HERC1, IFT46, MIR4739, APAF1, PRRC2C, NMT1, USP30, NTMT1, TMEM41B, SNORA71E, GLOD4, PDCD6IP, TRIM9, DNAJB14, PAPOLA, DIAPH2, CSGALNACT2, TMEM219, LATS1, DDAH2, MAPKAPK5, SIRT5, TPD52L1, CABLES2, GAA,
ZBTB2, RYK, RAB10, ANGEL2, TMEM260, ARHGAP19, RNF44, MID2, CYP39A1, SRXN1, TRIM6-TRIM34, ASPSCR1, ADRB2, HACD2, TCAIM, PIK3R1, RBBP7, ICE2, SUPT7L, CRYZL1, THRB, CCDC57, CENPE, AEBP2, BIRC6,
NHERF1, DENND6A, PPM1H, ZNF787, UBOX5, SRRM2, STK40, TRAPPC8, CISD2, GRHL2, YWHAG, DDX10, SENP3, DNAJA2, NES, ITGAV, SMARCE1, MPHOSPH10, MTHFD2L, EIF4G2, ATP6V0B, DUS3L, ARAP2, CASP7, TRAK2,
IL17D, LUC7L3, RAD52, ACTN1, CHDH, USP25, P4HTM, SPAG4, SPTSSB, RBBP8, UBE2Q1, STIM2, ANP32A, CUTC, STPG2, RTTN, RBM15, USP11, PRPF38A, TAF15, HSPA9, NIPA1, ARPC4-TTLL3, BCAR3, RPS13,
KRT80, PPIA, DBIL5P, MPV17L2, BCL9, PSME2, TSTD2, SLBP, POLR2I, SAC3D1, PPFIBP1, SRCAP, CUL1, KIFAP3, PEX39, DUSP1, ANTXR1, HSP90AB1, MTCL2, IMMP2L, PPDPF, P4HB, BCAS4, RGS10, TMEM268,
SCN8A, CSTF2, RAB34, ZNF628, ADGRF3, GORASP2, MALAT1, SH3GLB1, HHAT, RPL30, ASF1A, PPP1R14C, KIF11, MMP15, MSANTD2, RNF20, UBTD2, TTC9C, AP3M1, TAB2, RELCH, LENG8, D2HGDH, ANKRD46, YBEY,
TMEM39B, HNRNPH1, NCR3LG1, TSN, CCDC117, RPL13AP5, CHST15, TCF25, PGM2L1, SLC61A1, RFC1, ZIC2, HR, NAPEPLD, TIGD1, YIPF3, WASH2P, H3C2, KCTD7, HCN3, ERMARD, SERF2, DPYD, ZFTA, RAP1GDS1,
WWC1, TMEM147, MARCHF5, SPOP, R3HDM1, CCNG1, RAB11A, TIPRL, PPIB, PNKP, KATNAL1, CNBP, DLST, RNFT1, CIMIP5, CBX6, YES1, RNPC3, CDK9, CALCB, GRK6, CDK8, MIR663B, AP3M2, GPR137C,
EGR3, YBX3, ALKBH5, ZZZ3, PCCB, CATSPERD, GALNT11, PSMG2, UQCC3, SPHK1, WNT9A, KCNK15, TEX14, GTF2F1, NBAS, WBP4, ORMDL1, MSN, PDGFC, GAR1, PRXL2C, IVNS1ABP, TIMM50, SZRD1, WRAP53,
UBE2B, AGBL3, CASC3, CRTC2, SOX13, CNOT9, B4GALT5, HERC6, CCDC85C, LOC100505666, MXI1, PIP4P2, RNASEK, MRPL48, HBS1L, ARID5B, ZRANB3, ATN1, PNPLA1, METTL5, TCF7L1, FAM120A, ZFPL1, FIBCD1, SLC25A21,
SCAF4, ZNF354A, SLFN12, RIGI, UHRF1, MROH8, SGMS1, IKBKE, SERP1, RPL37, HERC5, PHTF1, PYM1, NAAA, OSCP1, DDX11L2, CDCA7L, DOCK7, ABI1, MAPKBP1, EPC2, BHLHE41, PIAS2, ANKHD1, NATD1,
PCID2, ZNF302, INKA1, SLX9, CCDC138, MTARC2, EDC4, BRI3, TMEM115, GRM4, REEP3, C19orf33, ESCO1, GFI1, PLBD2, RASA1, CTPS1, VPS37B, ELOC, KRTAP2-4, PCF11, ARHGAP12, TTC31, DCAF4, PCBP2,
JUND, STX3, FIRRM, AHCTF1, MIR3615, NHSL1-AS1, RPN2, POLH, LINC00612, U2AF1L4, LRRC45, SNORA80B, GDI2, TGFBR1, ARL6IP4, ACTA2, ERRFI1, ATXN7L3B, CTDSP2, KLF2, SNX19, FAM53A, DUSP4, RAD51C, CERK,
FGF2, CHUK, ABCA3, LRP10, GGA1, TATDN2, SUPV3L1, KLF13, C1orf220, ARHGAP31, FUBP1, ITGB1, IP6K1, SSNA1, POLR2L, GTF3C1, PLAA, SPAG9, SLX4, HAUS2, MRPL52, SNORD12C, TXNL4A, FNDC3A, PSMC6,
G3BP2, NME1-NME2, NDUFB11, PDCD10, MCM10, LRCH4, AIFM1, UBE2W, DNAJC24, PLEKHG3, TDP2, PRMT1, SYNGR2, RNF40, KDM1A, PACRGL, ZNF197, LHFPL4, DCAF7, TMX1, MAP3K7, ITSN1, GTF2H5, UAP1, RAD51,
EIF4A1, HS2ST1, DHX40, CFAP20, SETX, AAA1, VPS45, KCNMB4, PKM, UBE3A, CDC37L1, B4GALNT1, BANP, INTS9, MRPS2, CASZ1, MEGF11, WRNIP1, MECOM, FANK1, GNG3, ANKRD30BL, NDUFA2, IDH2, GATA6,
USF1, ACTR2, MTRF1L, UBQLN2, ATP5ME, PTMA, DNMBP-AS1, TIMM13, HIVEP1, ZNF33A, UBASH3B, ZSCAN21, C3orf38, CUEDC1, SP5, LPCAT3, MED21, BLTP3A, PEX26, METTL21A, KCNS3, UGGT1, MIR4515, LOC100507557, ZNF460,
MKLN1, LINC01816, SNRPC, MGST3, WNK2, HDAC10, DANCR, RBM17, CSKMT, DCTN5, NUP153, CAVIN3, EBNA1BP2, CNPPD1, PELI1, TDRD7, MIR4738, DPY19L2P3, APBA3, MPRIP, NDUFB3, CHEK2, FAM167A, MAFG, MRPS18A,
APEH, GPN3, ARRB2, STAG1, MANSC4, DONSON, AMOTL2, POLD2, GEMIN8P4, EXOC6B, DAGLB, DSP, UBA2, SHC2, SAE1, ZBTB14, ARHGEF1, THSD7A, IRAG1-AS1, LRP6, ZNF76, CITED2, TIMP2, NDFIP1, MPDU1,
PLEKHJ1, TMEM185B, FAM53B, SNORD104, TECR, PYGO1, PSMC3IP, HDIP1, SPATS2L, KLRC4, RERE, AURKAIP1, PSMD11, USP35, TULP2, NUP155, TCF7, DOLK, RELT, COX5B, CARD10, ISY1, CLP1, RNFT2, REXO4,
PLK1, PHC1, KIF5B, KLF11, SSBP4, POLR1D, CCT5, MAPK12, TOR3A, LOXL3, EMC10, SMIM26, SLC22A4, RCAN2, STRIP1, SLC35G6, HOXA9, CBLL1, DHX57, RPL13, ZNF544, MIOX, ZNF410, TATDN1, MSRB1,
HDAC8, FTCDNL1, SMAGP, DNPH1, SNTB2, OSR2, VPS13B, PIF1, RFFL, DHRS13, ARID4B, SMG7-AS1, TMEM204, MOCOS, TBCB, TBCE, KAT2B, DPP3, AVPI1, MYLIP, HEBP2, MIR1908, PELP1, UNC50, SMIM15,
SEC61A1, TTI2, TRMT10A, CYLD, GPER1, TOE1, CYFIP2, TMEM105, CENPM, ST6GAL1, NSMCE3, PDLIM2, UBE2D2, MGC72080, FAAP100, ZNF280C, CEBPG, FSCN1, NOTCH2NLA, LRRFIP2, CLASP1, LMNB2, NAPRT, LONP1, PNPLA6,
VPS29, ALDH1A3, RCC2, DRC9, DEXI, HERPUD1, GPRIN1, ZNF428, PSMC4, SCARNA13, BIVM, SLC22A5, YWHAZ, HMGA2, RALBP1, EZR, LTV1, IRF7, LOC153684, LRRC56, CD83, HNRNPA2B1, ZFAND2A, OPA1, IDUA,
MIR3188, GAS2L1, BTG3, XAB2, FPGT, CHN1, THAP7-AS1, PIAS3, USP47, SAFB2, ZNF48, WDR4, SLC33A2, LIN54, DUSP10, MMGT1, ISG15, ZNF324, RPL15, SLC38A10, TXNDC11, FGGY, CRADD, ZNF236, SPTY2D1,
ZNF398, MBD3, STT3A, GMEB2, ZNF74, MLXIPL, APOO, STKLD1, DIS3L2, BRMS1, MCF2L2, LOC645513, FRYL, MRPL16, SASH1, FBXW7, SNORD27, INO80B, TSNAXIP1, USP3, LMAN1, GNPNAT1, KATNIP, RSRP1, INPP5K,
ZNF574, ZKSCAN4, TRPC1, CREBZF, SMARCA5, ANKDD1A, LINS1, EPC1, NOM1, PTPRU, BRAT1, NCMAP, ST3GAL3, DHPS, NT5C, ATG4A, ZNF627, CLSTN3, BRME1, CCNO, CNNM3, DNAAF8, SLC25A39, RALGDS, STT3B,
TFCP2L1, UROS, APEX1, HADH, TFRC, LOC644961, SWI5, KARS1, ZNF436, NSUN6, DPF3, GMPPA, GOSR2, TBC1D16, AGRN, RAB3A, GFM2, TIMM22, EIF4E, STX10, PPIL6, COL27A1, CDCA8, BZW2, SMARCC2,
MBTD1, GAB1, CPS1, RNF138P1, CDK6, CDC42SE2, AP3S2, EPB41L2, GABARAPL1, SSR1, C7orf25, LRSAM1, EOGT, PLEKHB2, MARCHF7, ST7, CRB3, MLLT10, ESF1, SVIP, SNTA1, ERMP1, TRMU, AGGF1, TEX9,
PM20D2, DNAJC16, SCRT2, ZXDC, RPL3, PIK3R3, TMEM131, MCUB, FAM161B, CT62, LRRC20, RABEPK, SP1, PJVK, PCBP1, CHAC1, BMAL2, NUP188, CNN3, TRIP12, NFKB2, SNORD2, LZIC, NFKB1, ARAF,
MAPT, UBQLN1, PLPP1, DDX20, USE1, CTF1, UPP1, RNF213, WDR55, ROBO2, RDH11, IL17RD, AKIRIN1, HOMER1, CDC45, MPP3, FGF9, MRTFB, FAM117B, ELOVL6, MAFA, STIP1, IFNLR1, SNORA50C, LGALS3,
MARCHF3, EMSY, RACGAP1, NDC80, SFTA1P, CLCN2, UTS2B, DIP2A, ALG10B, MTHFR, REPIN1, SNORD50B, FOXO3, GLIPR1L1, SLC25A13, RIPK2, FOXD1, MN1, ZMAT3, ADM, CCDC6, RPS8, ZNF786, P2RX4, IBA57,
FNBP1L, DNAJC25-GNG10, PIGO, UBL7, ZNF800, CCNG2, AASDHPPT, ZNF219, STMP1, CCDC87, PSMB2, SPG21, WASHC4, TGS1, SYNJ1, MIR4669, ZNF395, ADGRE5, COQ7, OTUD6B, CEBPA, ACER2, LRATD2, UGCG, CEP43

Gene set: TCF7L2_HCT116_hg19_1
